Organism: Canis lupus familiaris
Source: Gene Ontology annotations
Aspect: biological process
Evidence codes: IBA biological aspect of ancestor; IEA electronic annotation

Genes annotated directly (4):
- FES (FES proto-oncogene, tyrosine kinase): involved in, IEA
- RAC2 (Rac family small GTPase 2): involved in, IEA
- FERRY3 (FERRY endosomal RAB5 effector complex subunit 3): involved in, IBA; IEA
- PDPK1 (3-phosphoinositide dependent protein kinase 1): involved in, IEA

Further genes annotated to more specific terms (5):
ADORA3 FGR PLA2G3 SNX4 SPHK2

GO term: regulation of mast cell degranulation
Any process that modulates the frequency, rate, or extent of mast cell degranulation.
Identifier: GO:0043304
Synonyms: regulation of mast cell granule exocytosis
Parent terms: is a regulation of myeloid leukocyte mediated immunity; is a regulation of leukocyte degranulation
Regulates: regulates mast cell degranulation
Child terms with annotated genes: positive regulation of mast cell degranulation (5)
